GO term: membrane raft localization
Species: Homo sapiens
Database: Gene Ontology annotations
Description: Any process in which membrane rafts are transported to, or maintained in, a specific location. Membrane rafts are small (10-200 nm), heterogeneous, highly dynamic, sterol- and sphingolipid-enriched membrane domains that compartmentalize cellular processes.
Identifier: GO:0051665
Synonyms: establishment and maintenance of membrane raft localization; lipid raft localization; membrane raft localisation
Parent terms: is a localization within membrane
Child terms with annotated genes: membrane raft distribution (6); plasma membrane raft localization (1)
Aspect: biological process
Evidence codes: IDA direct assay; IEA electronic annotation

Genes annotated directly (1):
- RALA (RAS like proto-oncogene A): involved in, IDA PMID:20005108; IEA

Further genes annotated to more specific terms (6):
- PTPRC (protein tyrosine phosphatase receptor type C)
- MAL (mal, T cell differentiation protein (MAL blood group))
- NAXE (NAD(P)HX epimerase)
- YJEFN3 (YjeF N-terminal domain containing 3)
- LAT (linker for activation of T cells)
- CD2 (CD2 molecule)
